# heparan sulfate N-sulfotransferase activity

Organism: Xenopus tropicalis
Source: Gene Ontology annotations
Aspect: molecular function
Evidence codes: IBA biological aspect of ancestor; IEA electronic annotation; ISS sequence or structural similarity

Catalysis of the reaction: 3'-phosphoadenylyl sulfate + alpha-D-glucosaminyl-[heparan sulfate](n) = adenosine 3',5'-bisphosphate + 2 H+ + N-sulfo-alpha-D-glucosaminyl-[heparan sulfate](n).

Genes annotated directly (4):
- ndst1 (N-deacetylase/N-sulfotransferase (heparan glucosaminyl) 1): enables, IEA; ISS; IBA
- ndst2 (N-deacetylase/N-sulfotransferase (heparan glucosaminyl) 2): enables, IEA; IBA
- ndst3 (N-deacetylase/N-sulfotransferase (heparan glucosaminyl) 3): enables, IEA; IBA
- ndst4 (N-deacetylase/N-sulfotransferase (heparan glucosaminyl) 4): enables, IEA; IBA

Identifier: GO:0015016
Synonyms: [heparan sulfate]-glucosamine N-sulfotransferase activity; [heparan sulphate]-glucosamine N-sulphotransferase activity; desulfoheparin sulfotransferase activity; heparin-glucosamine N-sulfotransferase activity; heparitin N-sulfotransferase activity; heparitin N-sulphotransferase activity
Parent terms: is a heparan sulfate sulfotransferase activity
